phagosome maturation
Bos taurus, Gene Ontology annotations

A process that is carried out at the cellular level which results in the arrangement of constituent parts of a phagosome within a cell. Phagosome maturation begins with endocytosis and formation of the early phagosome and ends with the formation of the hybrid organelle, the phagolysosome.

Identifier: GO:0090382
Parent terms: is a organelle organization
Child terms with annotated genes: phagolysosome assembly (10); phagosome acidification (4)
Aspect: biological process
Evidence codes: IEA electronic annotation

Genes annotated directly: involved in, IEA (7):
MCOLN1, MREG, PIKFYVE, RAB14, RAB31, RAB34, SLC9A9

Further genes annotated to more specific terms (9):
- RAB20 (RAB20, member RAS oncogene family)
- RAB38 (RAB38, member RAS oncogene family)
- ARL8B (ADP ribosylation factor like GTPase 8B)
- CLN3 (CLN3 lysosomal/endosomal transmembrane protein, battenin)
- CORO1A (coronin 1A)
- TMEM175 (transmembrane protein 175)
- RAB39A (RAB39A, member RAS oncogene family)
- RAB7B (RAB7B, member RAS oncogene family)
- RAB7A (RAB7A, member RAS oncogene family)
